Organism: Homo sapiens
Source: miEAA, miRTarBase mature

microRNAs (9):
hsa-miR-181a-5p, hsa-miR-9-5p, hsa-miR-34a-5p, hsa-miR-19a-3p, hsa-miR-19b-3p, hsa-miR-30e-5p, hsa-miR-224-3p, hsa-miR-299-5p, hsa-miR-30d-5p

microRNA set: ATG5
